KLF12
Homo sapiens, miEAA, NPInter mature

microRNAs (11):
hsa-miR-381-3p, hsa-miR-19b-1-5p, hsa-miR-1294, hsa-miR-496, hsa-miR-144-3p, hsa-miR-218-1-3p, hsa-miR-582-3p, hsa-miR-23a-3p, hsa-miR-19a-3p, hsa-miR-101-3p, hsa-miR-300
